Organism: Homo sapiens
Source: Human Phenotype Ontology gene annotations

Genes with this phenotype in their diseases (14):
- NSD2 (nuclear receptor binding SET domain protein 2): Wolf-Hirschhorn syndrome (OMIM:194190, frequent)
- LETM1 (leucine zipper and EF-hand containing transmembrane protein 1): Wolf-Hirschhorn syndrome (OMIM:194190, frequent)
- CPLX1 (complexin 1): Wolf-Hirschhorn syndrome (OMIM:194190, frequent)
- WHCR (Wolf-Hirschhorn syndrome): Wolf-Hirschhorn syndrome (OMIM:194190, frequent)
- IGF1R (insulin like growth factor 1 receptor): growth delay due to insulin-like growth factor I resistance (OMIM:270450)
- FOXC1 (forkhead box C1): anterior segment dysgenesis 3 (OMIM:601631)
- FGFRL1 (fibroblast growth factor receptor like 1): Wolf-Hirschhorn syndrome (OMIM:194190, frequent)
- PITX2 (paired like homeodomain 2): Axenfeld-Rieger syndrome type 1 (OMIM:180500)
- PAN2 (poly(A) specific ribonuclease subunit PAN2): developmental delay with variable cardiac and renal congenital anomalies and dysmorphic facies (OMIM:621384, 1/5)
- LAMB2 (laminin subunit beta 2): Pierson syndrome (OMIM:609049, 1/15)
- PIK3R1 (phosphoinositide-3-kinase regulatory subunit 1): SHORT syndrome (OMIM:269880, 2/8)
- PAX6 (paired box 6): Peters anomaly (OMIM:604229)
- ADAMTSL1 (ADAMTS like 1): Microcephaly-facial dysmorphism-ocular anomalies-multiple congenital anomalies syndrome (ORPHA:521445, frequent)
- CTBP1 (C-terminal binding protein 1): Wolf-Hirschhorn syndrome (OMIM:194190, frequent)

Phenotype: Rieger anomaly
A congenital malformation of the anterior segment characterized by iridicorneal malformation, glaucoma, iris stroma hypoplasia, posterior embryotoxon, and corneal opacities.
Identifier: HP:0000558
Parent terms: is a Hypoplasia of the iris
